Transcription factor: ZNF584 (zinc finger protein 584)
Species: Homo sapiens
Database: ChEA3 tissue library, breast
Content: genes co-expressed with the factor in samples of this tissue

Co-expressed genes (300):
SCN2B, RP4-673D20.3, STOML1, TMEM38A, SRRM4, TRBV29OR9-2, PRM3, RP11-388E23.3, MTND4P8, PRM2, FKBP4P7, TNFRSF8, PPP2R2B, OR2AG2, SUPT20HL1, PPY, MYO1H, RP11-758I14.2, MBL3P, RP11-146D12.5, SLC22A11, EGLN1P1, CFL1P8, OR7A10, GEMIN8P3,
ACTL7A, SLC6A18, JPH3, KCNV2, SLC22A25, RP11-368M16.6, RP11-350E12.5, RP4-620E11.5, RP11-136I13.1, HTR1A, KRT3, KRT18P14, CLIC4P3, SOX21, RP5-1014O16.1, OR5F2P, RP11-788A1.1, OR10H5, PAICSP2, KRTAP12-4, RP11-1166P10.6, OR51A5P, PITX3, OR2J3, IL27,
RP11-643N23.2, KRTAP9-12P, WBP1LP11, DEFT1P, TSEN15P3, RP11-12D5.3, FKBP4P8, AC016696.1, RP11-158C21.2, CTBP2P3, RP11-113D6.3, IGHV3-54, PRSS3P5, ZACNP1, OR10B1P, AC006326.3, TOMM22P3, SYF2P1, RP11-347H15.6, SDHCP1, SLC66A2P1, RPL30P6, MYBPC3, RP11-457P14.6, OR13J1,
RP11-374M1.10, RP11-566K19.8, LETM1P2, RPL12P40, HMGN2P21, IFNA5, TSEN2P1, FTLP16, GPHB5, RP1-144C9.2, AC114783.1, RPL12P45, SLC5A11, NAP1L4P2, RP6-29D12.2, RPL6P2, CNN2P1, OR5M3, REM2, RP11-139E19.2, RPL23AP3, RPL23AP83, OR7E19P, GS1-388B5.3, H1-7,
OR7E97P, ASMT, CHCHD4P5, DKKL1P1, C20orf202, PSMA3P1, KRTAP10-12, TRBV7-2, GSTM2P1, CD300C, C11orf87, LCN8, RP11-832N8.1, GLRA4, RP11-160N1.8, AC005255.6, ERVW-2, KIR2DS4, CDH16, GK2, RPL12P18, RP11-340I6.5, SLC29A4P1, TRBV10-3, TRGV5P,
OR6C75, RP11-344N17.12, FAM25BP, PHOX2A, SLC25A5P9, FAM153CP, KRT35, CYP11B2, RPL17P35, RP11-203F10.1, ALG1L12P, LUZP2, QRFP, ZNRF4, AL356806.3, RABGEF1, ASIP, RP11-216M21.8, DNAH17, OR7H1P, CYCSP40, TEX44, TMEM59L, CYCSP44, LRRC3C,
RP11-320P11.1, RP11-328P23.2, OR51V1, KIF4B, TRBV11-3, RHBG, RPL36AP33, RP11-535I24.2, DPF1, RP11-767C4.1, CTD-2026D23.1, RP11-629P16.1, CTD-2021A8.2, MRPS17P1, NKX6-1, RP11-336N8.2, SLX9P3, OR8D2, MAPKAPK5P1, BSN, RAB6B, OR9Q2, CNIH2, TNP2, MAGEE2,
RPSAP65, HRK, FGD2, ABHD17AP9, SCRT1, SLC6A2, OR6L1P, ATP6V1E1P1, AC118758.1, OR14K1, CTD-2571E19.3, SPATA31F3, RP11-415K20.1, ADGRB2, TARS2P1, SOX3, CDRT15, RPN1, NYNRIN, RP11-814E24.3, SAGE3P, RUNDC3B, RPL12P43, RPL35AP35, TRBV20OR9-2,
TEX26, RP11-364M6.1, CD40, FTLP4, CHCT1, PAICSP3, RPL23AP72, RP1-95L4.4, YPEL4, DBX1, CTD-2195M18.2, RPS17P8, BHLHE23, GAST, OR7E154P, RP4-593M8.1, ESPNL, CICP11, HSPB9, SIGLEC20P, CDV3P1, MAFA, RP11-555K2.2, AC012354.8, ABC12-47964100C23.1,
DGKG, RP11-47G4.1, JHY, RP11-172C16.4, SPATA31C1, RP11-77O7.1, SLC25A47P1, TRIM60P19, NTRK1, RPL23AP41, RP11-561N12.5, ALX1, RP4-756H11.4, RP11-613E4.4, ARF1P3, GPR148, ZSCAN1, PLA2G4D, OR8A1, PHKG1P2, PROK1, OR8R1P, RP11-478C1.8, PCMTD1P2, DGKB,
ZNF813, APOBR, OTP, RCC2P4, USP17L5, RP11-639F1.3, TKTL2, GPC5, DOCK11P1, ANAPC1P1, ISM2, RP11-715L17.1, OR2Y1, RPS2P1, GARIN5B, HNRNPDLP4, KASH5, RP11-497H16.7, RP1-319M7.2, PRDM10, IGHV1-24, RP11-231P20.2, CFAP57, ERP29P1, CACNA1G,
NPAS4, RP11-69A21.2, RP11-613E4.5, OR51T1, CIB4, OR7A15P, RILPL2, RP11-740N7.4, CD200, RP11-508N22.9, RP11-586D19.1, HDIP1, FAM166AP10, FXYD2, HOXD4, CCM2L, WDR87, CTD-2587H24.1, TEX13D, PSG10P, TPT1P8, RPL23AP12, AC011380.8, CH507-145C22.2, RP11-568K15.2
